# Bone_Dring04_19genes

Organism: Homo sapiens
Source: GeneSigDB
Tissue: Bone
Study organism: Human
Platform: affy_HG-U95Av2
Source paper: PMID 15355895, Table2b1

Table 2 Signaling  Growth Genes with significant mean differences between t(4;14) and non-t(4;14) cases arranged according to function (functions derived from LocusLink http://www.ncbi.nlm.nih.gov/LocusLink)

Genes (19):
RBMS1 PGAP2 LRRC32 RUNDC3B ZMYND11 PPP2R1A AREG RHOQ MAPK14 CCND2 PTP4A1 DUSP10 PTN RASGRP1 CALM1 RHOH PRKCB UBE2C SH3BGRL
